Regulon: MYB67 binding targets (part 2 of 2)
Species: Arabidopsis thaliana
Database: Plant Cistrome DAP-seq (O'Malley et al. 2016)
Family: MYB
Product: myb domain protein 67
GEO sample: GSM1925468
Assay: DAP-seq on native, methylated leaf genomic DNA
Peaks: 19668
Target rule: peak summit from 1,000 bp upstream to 200 bp downstream of the gene start

Genes with a peak near their start, continued:
AT1G02380, INDH, AT5G54970, AT1G75290, AT2G37610, AT4G13990, SEF, GCD1, CCD7, MOS7, AT3G24230, AT1G77670, AT5G19729, AT1G35830, CYP96A11, AT1G02110, WRKY13, AT1G14642, AT2G30710, AT3G22142, AT1G73655, AT1G63490, FtsHi1, AT2G05518, GGT1,
AT4G09810, AT3G54680, UPS4, IQD26, AT3G61680, PCL1, XTH5, AT3G01960, AT3G18960, AT2G30720, AP19, AT5G38980, AT4G20350, MYB5, AGL52, AT2G37070, PRR2, AT2G32760, AT3G50337, MAPKKK18, AT5G36280, AT3G04960, UGT84A1, AT4G36988, AT1G22510,
BLH7, AT5G43690, AT5G53750, AT4G24290, AT5G63630, AT4G10400, AT5G56060, AT2G42660, INT1, AT4G37290, AT4G14805, PDIL5-3, ZAT, AT1G61840, IPT3, AT5G25750, AT1G55090, AT3G25855, ATG8E, AT4G12210, ATE2, AT1G26930, AT5G05130, DRP4C, BEL10,
KEA1, AT5G05530, AT5G07150, SPPL1, AT2G42960, AT1G72110, LHCB2.2, AT5G57650, RABH1e, CYP705A9, PAM68, AT3G49320, AT2G27700, GolS1, SOT17, AT3G63095, AT2G40450, SERAT1;1, AT3G03550, AT3G43590, NAC036, AT1G56555, FAAH, AT2G17760, AT5G53030,
CGR3, PGSIP5, AT3G42550, AT1G70380, AT1G80865, AT4G10950, AT1G54050, AT5G01870, AT1G63230, AT4G04460, MYB4, AT3G01450, AT1G63080, AT4G03380, FMO, AT5G19390, WCRKC1, ADT4, AT5G44990, DPBF2, AT1G19930, WLIM2b, AT4G24880, TUB5, AT3G29240,
RBK2, AT3G24000, UBP3, AT1G78420, DIR6, CIPK18, AT1G53980, AT1G15250, AT1G24600, LON1, AT1G54540, AT1G22410, AT5G47970, AT5G38510, AT4G30790, CYSD1, AT4G36770, ROP2, AT5G63350, CESA5, AT3G18957, AT2G04680, AT5G03620, TIFY8, RLK902,
AT3G14100, AT3G24535, AT5G47980, CASP5, AT1G08165, ABCG16, D-CDES, LCB1, AT4G35880, AT4G33160, CYP78A10, CER2, HA2, NOI, G2484-1, AT5G25840, NAC105, MCCA, AT4G16630, AT3G06970, STN1, AT3G62180, AT1G28090, AT1G12460, AT1G56242,
PDE135, IRX15-L, B70, MRD1, AT2G43800, TSB1, AT4G22470, COPT5, AT1G10120, AT3G61950, YAK1, AT2G06040, AT4G20290, NUDT11, AT2G27740, AT1G25570, AT1G14755, ADR1, AT3G02790, AT1G23965, AT4G15240, DSK2, UBP9, AT5G09240, TXR1,
AT3G19085, SUFE2, AT3G46110, EMB2773, AT5G38340, AT3G04930, AT4G10360, AT4G37710, AT1G77520, AT5G18362, GAMMA CAL1, AT1G07702, FIP2, AT3G49830, AT1G21722, AT3G08020, AT5G24260, AT5G38155, NF-YC7, AT3G04500, BIL4, RRP41, AT2G27385, AT1G12450, AT5G40190,
ACYB-2, AT1G22890, AT3G19850, AT1G71460, GRF12, ATSAC1, ddf2, AT5G51780, ESK1, AGP21, SYP61, NADP-ME4, AT5G53690, WRKY25, AT1G26100, AT1G03520, AT4G33080, PDIL1-4, MES12, AT4G22790, AT1G75190, AT1G72410, AT1G71470, AT1G02260, AT4G22580,
GAMMA CA1, AT5G17910, AT2G25355, AT3G56120, AT1G35545, NHD2, AT1G44608, SCPL11, AT5G67200, AT2G40650, AT1G33170, AT2G42520, WDR5b, FAP2, AT1G13448, ATSLY1, AT3G50840, AT2G28315, AT5G47400, MLO13, NTMC2T5.2, YSL5, AT3G13070, ICU2, CEP3,
AT1G06265, AT2G23100, VAP27-2, AT4G19980, ATRPAC42, RHA3B, AT4G06534, AT4G13580, AT3G55790, AT1G61688, CYP72A8, AT3G49200, AT3G52470, UGT71C4, NET1A, NAC017, ADT1, ACBP2, LPR1, AT4G12065, AT4G27130, AT1G34360, AT5G25850, AT3G11210, AT5G53588,
TPR12, AT2G45910, AT1G47400, AT3G44400, AT1G80930, AT5G05100, AT1G25550, AT2G30820, AT4G14810, AT4G15260, FTSH6, AT5G48790, AT5G66790, AT4G23760, AT1G20100, EDS1, APK, AT3G43290, AT3G05060, AT2G41160, AT2G42140, OFP4, CUL4, AT3G26920, BGLU36,
AT4G14380, AT3G47170, TYRDC, AT3G10439, KEA2, AT2G43760, AT1G23120, AT4G38150, MDAR1, AT3G11630, AT5G14150, AT5G57655, AT5G03480, FAP3, AT1G67350, AT4G11040, AGL94, AT4G21630, COR15B, AT1G15175, HIPP25, NF-YC6, COL2, AT1G69080, ATMAP65-6,
AT2G25610, EXO70G2, AT2G46520, AT5G37000, CXE20, AT3G21380, AT1G10150, GATA17, AT1G10750, AT4G28460, CNGC18, CRK37, AT4G31320, AT1G58225, DER1, MNS1, CYP38, RNEE/G, AT3G07900, CHX23, LSM2, AT2G21760, AT4G26880, SR45a, AT5G61240,
FT, POP4, TCP17, AT5G10750, PP2A-2, AAE2, AT1G05320, AT1G53560, SPL7, AT4G02950, AUR1, GLDP1, MIR858a, AT3G42850, AT1G50750, SOS4, AT5G41100, TOPP1, AT5G66090, UMAMIT45, AT5G16340, UGT78D2, AT2G17140, CLPS3, PECT1,
AT2G34185, SCRL6, AT3G19002, CKL2, AT1G33780, AT1G49570, AT2G22750, AT3G20850, AT5G40400, AT1G24735, AT3G49720, AT3G06665, AT1G03040, AT5G10530, OFP5, AT5G05820, SK20, AT3G63320, ARPC3, AT5G38344, AT5G65170, AT2G43945, WIT1, GT18, TCP20,
IAA29, AT1G23350, UGT87A2, AT2G01060, AT5G55070, DHAR1, AT1G19715, AT4G33730, PRR3, AT1G17285, AT2G36350, AT4G10430, AT4G30470, SAHH2, YSL7, CYP79B3, AT5G66816, AT3G08630, MIR833a, AT4G26483, UGT78D1, AT4G25940, AT5G49860, AT2G42360, WIN2,
EDR2, AT5G43211, AT3G48900, AT3G52220, PERK3, AT1G65830, AT1G51380, NAC046, LP1, AT4G22050, AT2G46930, AT5G59050, AT1G75150, AT5G23460, AT1G31319, AT5G62580, AT5G63480, POM1, AT2G38152, NRT2.6, AT3G15870, SDH2-3, AT1G18780, AT1G13910, TOC120,
BME3, AT2G41040, AT1G05070, AT2G27500, AT3G59110, AT3G54250, AT3G14360, MIR166f, ENODL22, AT3G43280, AT1G70340, AT3G28440, AT3G25130, SOT16, GSTF11, AT1G10020, AT1G29070, FLA13, AT5G03140, AT3G28193, AT2G36770, AT1G20220, RMA1, AT3G29680, EMB1674,
AGL61, AT3G13240, ZFP1, AT3G24518, AT4G28350, AT2G39160, AT4G16355, CWINV5, AT2G28940, AT2G47370, AT1G47480, AT1G77122, AT3G22540, AT3G13660, MIRO3, AT1G80150, AT5G61345, AT1G13780, AT3G11285, AT2G42370, AT5G06010, AT5G65480, AT2G40660, AT3G22100, AT5G56840,
THAS1, AT1G06270, AT4G17470, AT1G24350, FBA4, AT2G42700, AT2G28105, AT5G66211, HSFB3, RIC4, MUB2, AT4G13860, AT4G26120, AT3G01240, AT2G24330, EXPA12, AT1G35180, RLK4, WAK5, UGT71D1, AT3G56430, AT3G45680, SDH2-1, AT2G41150, HSI2,
AT4G10730, ENODL5, AT2G42760, AT4G03443, AT4G32870, AT4G20230, MAN7, AT1G05136, AT3G61755, ABCI15, PLDBETA2, AT3G12870, SNOR108, UGP3, AT3G54630, AT5G14970, GAPC2, AT1G60000, AT4G17998, AT1G52590, AT4G24790, IMB1, AT3G22436, AT5G55340, CYCD3;1,
AT3G52320, LOS4, AT3G11100, EMB2745, AT3G52072, AT4G28180, PSP, ADSS, MYB58, AGL103, AT3G04000, AT5G15200, SBP3, PPI1, AT3G59080, BGLU24, PLP3b, AT5G52950, PIP3, VPS9A, SCL30, RLP27, LCR32, AT2G32050, AT2G21120,
LRB1, AT5G45475, AT4G39580, AT4G30750, AT5G67488, AT5G45410, AT3G58140, AGO4, AT1G54720, AT1G48610, AT2G23910, MMZ2, TRA2, AT4G16380, AT3G45040, PH1, AT2G36210, BARS1, AT5G48710, APO1, AT1G49610, SEC15B, AT1G30730, AT5G41670, UBC17,
XDH1, AT4G29970, TSBtype2, AO4, AT3G13990, FKBP13, AT5G60650, PME1, AT3G63090, RPA32B, AT5G48775, AT5G06980, MYB1, SOS5, AT1G28680, AT2G06090, COP1, AT1G70780, CPK14, YUC6, AT3G17570, AT5G50423, AT1G07760, AT5G25422, CYP76C2,
AT3G66652, GA20OX3, AT3G60710, VPS45, AT2G31620, MPK6, CKS1, AT2G48130, AT5G25080, AT1G72140, AT5G08300, AT5G02540, AT3G63400, AT1G75400, AT1G02030, AT2G24700, AT5G40690, iqd33, RAN2, AT1G29840, APR1, AT3G20430, TRP1, AT5G05240, AT3G62430,
LZF1, AT3G10260, PSBP-1, SK42, AT3G12100, CPN20, PUM20, AT4G36808, NUDT7, AT1G01230, FMN/FHY, AT3G17070, AT5G59470, AT2G47320, AT5G06280, Cpn60alpha2, ELC, HB-3, AT4G35910, AT4G33840, AT5G22720, SCRL9, AT1G61690, IRX3, AT2G46535,
ULI3, IBH1, AT1G16445, DHS1, AT3G20260, AT5G64120, AT1G72010, AT3G14600, NBS1, GSTF9, AT4G17680, AT3G49840, STZ, AT3G14470, PGK, FRS12, Pnsl5, SLD1, CNGC7, AT2G26940, FAD2, AT3G14890, AT1G29179, AT1G52855, GAS41,
AT5G03120, AT2G36340, MAP65-1, AT1G34280, AT4G24750, AT4G00200, AT1G53800, AT3G15040, AT4G23530, SK41, AT4G16447, AT3G26960, AT5G02850, RbcX2, AT1G28990, MFP2, AT4G00305, AT5G24318, AT2G23070, AT2G35220, FTSH12, OMTF3, ADL6, AT1G69910, FUT12,
AT4G21926, MYB117, IMPA-9, AT3G49055, HCT, AT1G03540, AT2G45720, AT4G28000, AT4G24480, AT1G01225, OFP15, AT4G38030, AT1G15825, U1-70K, AT4G36700, BPS1, DMS11, EXO70H2, AT1G32020, AT4G34960, AT3G04540, PUB17, AT5G11700, AT2G04910, AT4G32285,
AT4G13330, AT1G78110, FTSZ1-1, MIR831, OCT6, AT5G56220, AT5G44760, NOP56, AT4G28181, AT5G48440, AT2G21340, AT3G56830, AT1G52540, AT3G26115, AT3G61389, FER3, ST4B, AT1G26660, AT3G29310, AT3G25030, NPSN13, AT1G52820, AT4G30570, PRA1.A2, AT1G72880,
BRG3, AT3G54570, MIPS2, G6PD4, SCR, RALFL24, AT1G07795, NPG1, DOT3, AT1G50140, AT3G52170, AT1G36095, AT1G60400, AT1G78230, ckl3, AT3G03990, AT2G22660, AT3G62070, AR192, PHB4, bZIP2, AT4G21213, AT2G18850, AT1G56233, AT5G58000,
AT5G38310, AT1G51110, SHP2, CCL, GLX2-1, GolS3, ARI1, AT4G38890, AT1G77020, HSL2, TT5, AT1G08160, ZAT6, AT3G44950, AT5G64401, PUM18, CINV1, AT3G48810, AT1G59780, PP2A-3, AT1G51080, AT2G13720, CYP704B1, ATG18B, AT5G55060,
QWRF7, AT5G51670, SQP1, AT5G61570, AT5G46080, AT1G48650, GA2OX4, DEG2, AT4G18090, CTF2A, AT2G45620, DGAT3, AT3G17680, AT1G70470, AT1G75166, PGAZAT, AT3G51720, ECA1, HUB2, AT1G14345, AT1G33709, ORP1B, AT2G03770, PDLP4, AT3G17365,
IAA13, AT1G35181, AT3G48115, AT4G22490, ATKDSA2, ZKT, ABCI20, CRLK2, AT5G47600, AT1G16950, PME3, AT1G05860, LysoPL2, bZIP70, AT3G07460, BRU6, AT3G05230, AT1G12230, AT1G33080, MYB53, AT2G04790, MVD1, PRA1.G2, AT3G49740, AT2G24400,
AT5G61970, AT1G74120, AT3G03330, APE1, AT1G19720, AT3G20898, SCAMP4, AT3G10810, OFP18, AT4G26940, LBD13, AT5G53240, AT4G13220, AT4G37880, AT4G35263, AT1G15150, AT1G23640, AT4G11020, GIS, AT3G23310, AT1G64625, GL2, JAZ10, HON5, AT2G22420,
AT3G02468, AT3G60450, ABCC8, AT5G02690, AT3G45840, IMPA-5, AT2G28130, AT2G18320, AT3G13650, AT3G43829, AT4G03566, AT3G54802, WRKY66, CAB1, AT3G62160, NSP4, AT2G21185, SRS6, POR C, AT3G01820, AT3G05425, AT1G31390, AT1G73820, AT1G25370, AT4G16830,
CHY1, ERF1, AT5G66220, AT4G25370, AT3G52285, LAC1, ABCI19, AT5G18160, AT5G66005, AT3G11405, AT1G71691, PROPEP3, AT5G04160, SBE2.1, CER1, MYB25, RBL10, AT4G12230, AT1G68570, AT5G20310, AT3G53590, AT3G05390, AT4G10260, RGTA2, AT5G43100,
AT1G58242, EMB3135, ERS2, AT5G24070, BIA1, AT5G02580, AT1G24159, AT3G62580, AT5G51830, AT2G33850, ASPG1, AT1G29850, 4CL3, ATU2AF65A, AT3G07480, AGD6, AT5G38790, AT3G48185, P4H5, RLP40, NAC006, AT3G27600, ERF12, AT5G16010, AT3G27640,
AT5G11580, AT5G47030, AT5G38320, PELPK1, AT2G32090, CYP79A2, AT2G28870, ALDH22A1, AT2G43700, AT4G28652, WRKY15, ZEU1, GATA13, AT1G03650, AT5G41675, AT5G53590, ENODL4, AT3G51710, KAO2, AT1G01890, AT5G14011, AT1G30320, AT4G31615, AT2G34730, DER2.1,
AT4G26670, AT3G21400, AT3G02315, AT3G24780, AT5G50370, cpHsc70-2, scpl29, AT4G35220, AT3G62220, TPPG, AT4G26650, COBL5, SRO5, RBP47A, AT4G13440, chx28, ELF7, AT5G20190, Tic20-V, CLE4, CNGC6, AT1G75800, AT1G58220, AT1G49380, SRFR1,
AT3G17370, HSD2, AT1G23220, AT1G09190, AT1G55928, AT3G11530, AT3G19184, AT5G25300, AT4G13110, AT5G61865, SQS2, NOXY38, AT2G11522, AT4G39753, AT4G14905, AT5G53540, ARA12, AT5G37870, AT3G17900, AT2G47870, AT1G61960, UBC16, CRK32, AT2G25400, AT1G32090,
ATX1, bZIP43, AT2G44430, OASB, AT4G20420, AT1G70810, BGAL8, AT5G20090, TAF13, AT5G19580, AT2G35290, PHT2;1, FRS9, AT1G47980, AT1G27695, ARGOS, AT3G01690, LCL1, AT4G40085, AT3G56230, AT3G50505, MT1C, AVP1, TCP11, XTH25,
AT3G04360, AGP4, CESA2, AT4G13130, AT5G28820, AT3G26730, AT2G26355, UGT72B3, PGDH, ABCB2, AT1G28820, SNZ, AT2G38780, CCH, BTI3, AT3G53810, AT1G58037, AT1G63870, DPE1, AT2G36130, QWRF8, AT3G27110, ATG2, AT4G29690, AT2G31800,
AT3G55550, AT2G31010, AT3G44765, AT1G69900, AT2G43340, sks5, AT1G12050, AT5G58530, AT1G62030, FRL2, AT1G03710, AT3G58570, AT1G34047, AT5G41680, AT5G63640, AT1G70782, RUG2, LAP3, AT3G23860, PnsB4, RPS5, AT3G26445, AT1G56020, HSP93-III, AT1G48400,
AT2G27730, AT4G14415, KUP5, AT3G07425, ALDH3F1, AT5G52270, AT4G26385, AT5G54148, AT3G24670, AT1G05450, AT5G16070, AT5G19730, GSTF3, AMT1;2, AT5G36100, AT2G46690, RPN10, LWD2, AT3G53190, AT5G45480, AT4G16550, AT3G50800, AT1G58060, AT3G61810, AT3G18230,
RHC1A, AT1G23300, STR18, AT1G10800, AT1G67280, RANGAP1, AT4G20325, AT5G01020, AT3G15180, AT1G48960, NFU5, AT3G61678, GR1, ATL8, AT3G20280, ASG8, TIM23-3, AT1G01830, NUA, AT5G07322, EXPA16, EXLB1, DEL1, AT5G38314, AT5G26810,
RAB18, CPFTSY, MCT1, AT4G01790, AT4G12220, AT1G03940, AT3G54270, AT4G29240, AT5G11070, SLY2, SPS2, AT3G53100, AT4G32030, LCR58, AT3G51135, NHX5, AT5G42740, PROPEP2, ATOBGM, ATSTE14B, AT1G62333, AT5G11620, AT5G10740, SMP1, AT4G31030,
AT1G49390, AT2G03320, MIR825, PSD3, NRT2.7, AT1G11860, AT3G57720, WRKY24, AT2G30430, AT5G24610, CDKC2, AT4G08176, AT4G18593, AT2G03821, PTB2, XK-2, PDF1, AT1G02420, AT3G19390, PSAG, NHO1, AT1G49015, AT5G51980, AT4G36820, NF-YC9,
AT2G21430, AT5G38720, CYP81D5, AT2G43261, AT2G16530, AT1G50590, PSBW, AT4G34090, FLU, CBL6, RGS1, AT5G09820, AT1G62305, AT4G39795, AT1G06960, CPUORF47, AT3G57880, AT1G11360, AT5G24790, AT1G79640, SRD2, CHX14, AT1G51270, AT3G10974, AT1G68568,
LYK2, AT2G19680, AT5G10060, AT3G18460, AT2G29340, GAUT2, AT2G36330, AT2G34460, AT1G17430, AT5G24760, AT2G28960, AN, AT5G34780, FBA8, GRF7, AT1G19310, AT2G43745, LPP3, DFB, SGR9, ARA7, AT2G34170, ACR9, AT1G11010, GLC,
PLC1, OLEO1, AT2G45685, GRP23, AT1G27590, AT3G51700, AT1G63540, RR20, AT2G36980, AT2G35208, PSAO, AT1G49800, AT3G22150, CYP84A4, AT1G76370, AT2G16005, RBOHA, AT1G12500, AT5G58570, AT1G01540, HSD3, AT1G07460, AT1G24030, AT3G04350, MEE50,
AT5G22200, RGP4, AT5G27920, APG7, LHCA1, UAP56a, EXO70D3, AT2G31090, AT3G12760, AT1G14560, AT1G23680, AT3G52130, ALDH6B2, CPN60A, AT5G65950, AT2G05830, AT3G15630, AT1G66100, AT5G49350, AT5G44350, TSD2, AT1G04670, AT2G30925, MIR866, AT1G79470,
AT3G15720, ZIF1, CB5-B, AT1G20280, AT3G47070, AT4G16070, AT3G55735, AT3G16940, SUVR1, AT5G43403, AT1G21520, AT1G01250, AT1G26200, AT5G36920, AT3G02320, AT5G49900, AT5G58375, IDL1, AT1G72580, AT1G06100, AT2G44510, PPI2, AT5G14990, AT3G07010, AT3G54363,
HOL3, OBP1, AT2G24600, NF-YA1, QRT3, AT1G64680, CLT1, pde194, MSL3, MAP1B, CDKC;1, VPS60.1, AT1G34350, RKL1, MAT3, AT1G26800, MAA3, AT1G29240, AT1G04290, AT3G54360, AT5G37480, emb2184, AGL16, AT1G16180, AT3G18250,
AT5G12300, AT5G17510, ARI8, GSL09, AT2G46375, AT2G17050, scpl10, AT1G74055, GATA5, VSR2, AT1G29380, ENDO5, AT3G52742, AT1G65090, CNGC19, CDC20.2, PIRL6, AT2G16580, AT2G30940, AT5G16720, AT2G25530, AT1G48990, AT2G02620, NAC057, NCED5,
AT1G68585, COQ3, AT3G03160, AT5G47130, AT3G51560, AT1G22065, AT3G14120, OEP16-3, AT2G23450, AT5G15300, AT1G20060, AT4G26230, LBD11, NHL2, AT4G19970, SYNC3, GH9B11, AFR, AT4G36515, CAX11, AT2G44730, NF-YA6, AT2G21190, AT4G15820, AT4G03600,
ADK1, UPL2, AT1G78850, RLP22, AT2G30810, AT3G01980, NAC015, APY1, GLR1.3, AT3G10060, CRLK1, AT1G50691, AT5G19510, AT5G43530, OFP2, AT1G62978, MBAC1, AT5G50120, GUN1, PAL4, AT1G44810, AT1G28980, AT4G26290, AT2G18210, AT5G44720,
cPT9, AT3G22450, AT5G12040, ESR1, AT1G44990, AARE, AT5G46150, AT3G57110, AT1G23110, AT3G51190, AT4G38250, AT4G18690, LUL4, PAP1, AT2G19850, AT3G06778, AT1G26798, GTR2, CIPK2, AT1G15290, AT1G22651, AT5G36160, AT5G04860, BCE2, ABIL2,
AT2G20463, AT2G40990, AT3G48440, AT1G16940, AT5G26960, LAP1, AT5G62350, AT4G32380, AT2G22930, ABCB21, TET14, AT2G27570, AT4G03410, AT1G72900, AT4G33960, EXPA7, CRT1b, AT1G79600, PRK5, GATL10, EIF3E, AT3G50130, HDG11, AT1G02810, SAPX,
MIR168b, TTN9, GPDHC1, MIR396b, GSA2, AT3G49220, AT1G63100, AT4G05030, AT5G42610, AT5G23550, AT4G14900, RA-5, AT4G25090, AT5G63410, AT1G75710, SK2, AT1G74370, ASIL2, AT2G30032, AT1G50930, AT1G09150, AT4G28160, AT3G05725, AT5G64090, AT1G04910,
AT2G19360, bZIP3, TTG1, ATIM, AT1G16310, ABCG23, AT5G48530, DL1, NP3, AT3G09010, AT2G37035, SCPL19, AT5G52130, LETM1, AT5G11470, AT4G12740, AT3G01580, PIP5K3, AQI, AT5G48560, AT4G08210, AT1G34040, AT3G21320, AT1G18290, SGR2,
AT3G50764, AT3G26235, PBL1, LDOX, NIP2, UVR3, AT2G05530, PUB19, AT3G06270, AT3G04903, ALDH10A9, AT5G45730, cdc2cAt, AT3G13770, VIIIB, CXE13, AT4G00585, PHT4;2, AT2G28426, CYCB2;4, ECP63, GSTU14, DIS1, CPK18, CDF1,
AT1G28281, AT2G45300, AT1G44191, AT2G36500, AT5G40275, TSF, AOP3, AT3G50990, PRS3, AT1G29500, SCRL27, AT1G74450, AT2G37480, XTH32, RIBA2, REME1, GRP4, AT5G50900, MOP10, AT5G44170, IPT1, AT2G22960, AT5G52330, AT1G51730, AT4G15930,
AT5G06450, AT1G24110, AT2G43630, AUD1, AT2G32320, AT3G12950, AT2G42860, APPR6, TIM13, AT3G58610, AT2G27680, AT4G25635, AT4G37409, PAP8, AT2G22890, EMB269, AT1G32360, ATRX, AT4G25920, ABCG12, AT3G01810, HB18, AT1G26218, AT2G05920, AT4G38730,
AT1G20270, AT2G32650, AT2G35850, AT1G12000, AT2G29040, AT4G38781, STP12, AT3G49310, GER2, AT5G24970, AT4G15960, ALB4, AT1G02770, AT3G19360, AT5G36930, ACBP6, AT5G12410, AT5G17090, AT1G67025, MUR1, ETFQO, AT2G30310, AT1G11785, AT4G10150, AT4G26542,
PSK2, CBL1, CGL1, XTR6, LTP5, AT4G24070, AT1G02952, AT3G13980, AT2G03370, AT1G15010, CINV2, AT5G16330, AT1G07450, CML11, AT3G46170, AT2G38304, DUF4, NRT2.3, AT1G14230, AT5G17210, AS2, AT2G42480, MEE53, AT2G40250, AGL24,
TRFL1, AT1G77200, AT3G29305, AT1G14190, AT3G49730, AT4G24610, AT3G12965, AT2G43210, AT2G43260, JP630, AT2G34800, AT1G48830, GDPD3, UBC9, CYP98A3, LCR45, AT3G61410, AT1G10530, AT4G36680, AT4G02200, GASA1, AT2G43770, AT3G49820, AT4G16162, GSTU8,
AT1G14688, AT4G16980, ERF2, AT3G01160, AT1G09440, CYP82F1, AT2G17710, PMI15, AT5G40340, AT4G17740, AT1G28815, AT3G49551, LHCB6, WAKL1, RNL, AK-HSDH I, MYB56, AT1G14225, AT2G28460, CYTC-1, AT5G51920, AT2G18721, AT5G07475, NET3B, AT3G47836,
AT5G61605, AGP10, AT3G44326, AT1G31090, AT1G50950, AT5G34930, MBD9, VEP1, APL1, ADF7, BAN, AT4G18335, AT1G17620, AT1G20967, CYCD4;1, SCL21, AAP3, AT1G68500, LAC13, AT5G67090, UCC1, EMB1135, AT1G64510, GH3.4, AT1G08125,
CCD1, AT1G73885, ERO1, AT4G39235, AT4G27570, SCPL9, AT3G14380, CRF12, AT2G03380, AT5G11710, AT1G07901, CIP7, AT2G27285, AT4G14368, ABCG20, AT1G72950, AT1G35420, AT1G63240, SPL2, AT4G32470, AT5G67220, RTV1, TBP1, AT2G05752, AT1G01440,
MIPS3, GAPA-2, AT1G19320, TDP1, GC5, BGAL3, LIN2, PUB9, AT5G21378, AT5G53570, AT1G74790, AT3G33528, ERD2B, AT4G19925, AT5G11990, AT5G25425, AT4G35170, AT5G63740, AT4G27620, YUC11, GDU3, FRK1, SAC52, AT3G02420, AT3G48710,
LGT9, AT4G36470, AT1G03820, CYP86A8, AT5G42825, NHL25, AT3G42148, AT5G09580, AT4G14200, rps15ab, AT1G43005, ABCG33, AT5G02160, AT1G79300, AT1G21975, AT2G21188, AT1G16870, AT3G53235, MYB49, AT2G34186, AT5G52790, RPS2, HK2, AT5G60290, AT5G65980,
SPY, AT3G16160, AT5G15610, HRD, AKN2, ULT2, IVD, MEE55, CBR, ABCG35, AT2G44320, LAP6, AT3G45880, AT5G66340, CRR21, AT4G09160, AT1G75170, BGLU17, TBL31, ALDH3H1, AT5G60580, AT1G24267, AT1G02305, UGT85A7, AT4G23030,
AT3G03150, AT5G38820, AT2G41790, AT5G53720, AT5G45360, RUS5, TO2, AT4G25980, AtRZ-1b, ACP1, AT5G51950, FATB, MYB64, AT4G25680, AT5G64816, AT3G21650, ZW9, AT1G26640, AT3G55420, SPL4, AT2G15260, AT3G15536, AT5G42360, AT3G14730, TIM44-2,
AT5G06540, AT5G16250, CHR11, TAS2, AT1G26300, AT1G10110, RPN5B, SPPA, FUT6, AT1G31485, PP2-B14, AT1G07100, DHDPS2, AT5G25360, FIS1B, MIR159a, AHA10, XBAT34, AT3G48840, AT1G23650, AT4G28340, PYL7, BARD1, MEE32, AT3G61320,
AT4G23885, AT3G48060, PRD1, AT5G65560, AT1G22403, AT3G50674, NFXL1, AT1G68960, AT1G33250, MGL, AT1G19980, AT5G08760, ABCI12, OFP16, AT4G19480, AT1G43765, AT5G53780, AT1G24290, YSL2, AT2G31850, SAUR21, AT2G14520, AT5G60720, AT1G77260, PDH-E1 BETA,
LOX6, CYP705A2, CDT1, RPT2, iqd17, IQD23, AT1G76220, SGB1, AT2G43740, AT3G02360, FUS5, AT1G65870, AT4G08035, ACLA-3, AT5G25170, MIR869, AT5G12460, PPD6, CDA1, LUP5, AT4G39955, SP1L4, AT1G68860, AT1G54610, CYP71A27,
VHA-E2, LSH9, MCM10, ATH13, AT4G14090, SNRK2.9, AT5G07570, AT4G00695, AT5G63300, AT2G35585, AT2G31940, AT4G17250, AT3G06470, AT1G76940, AT1G71150, AT5G18900, AT3G58260, AT1G15260, AT2G31590, MTK, AHP1, TOP1ALPHA, AT5G20100, HIP1, AT1G04230,
AT2G37478, PAP17, EMB3119, AT4G38790, SIEL, AT4G32020, AT5G04830, EMB2107, ATTPPA, AT1G61600, AT3G62350, PDF1A, AT1G63290, AT1G15170, CAD9, WRKY45, AT2G46550, AT5G36980, AT4G22592, AT5G55180, ML5, AT1G64190, AT5G51580, AT1G32760, AT3G27500,
AT5G48800, AT4G09110, PGSIP3, AT1G11060, AT3G26770, GCL1, AT2G46170, NPGR2, AT5G11880, PDLP3, AT1G74360, AT3G03180, AT5G38520, AT5G24460, AT1G06840, TH1, AT1G18280, AT2G44380, RWA4, AT1G22067, FLA12, AT1G75720, AT3G62960, EMB3131, PPa5,
YLS2, AT2G28970, AT4G24975, AT3G49270, AT2G19750, AT5G02910, AT1G05980, AT1G23200, PTR4, EMB1586, AT1G47570, AT3G06200, GLN1;4, AT5G22550, AT4G19829, AT1G07680, AT5G41270, NCED4, APG2, SQE6, KAI2, AT3G16210, MIR843, BRIZ2, ABIL3,
SMT1, PRA1.B2, AT1G68185, AT3G55070, TBL25, CHX6B, AT5G40847, CNGC16, RPS5B, AT2G30680, AT3G11325, AT1G47395, AT4G19920, NDPK3, WPP1, MIR447c, AT1G21740, APT2, WNK10, NOXY2, CYP77A4, HUB1, AT1G49520, IMPA-6, RLP55,
STP14, AT3G24180, AT1G54950, AT3G23450, AT4G02410, AT2G42835, AT1G09575, AT1G05780, AT1G08120, AT2G36410, AT3G33530, AT4G05497, AT3G20510, ACT11, AT1G75163, BCAT-1, AT2G28710, BPM4, ABCA6, WIP2, AT1G68710, AT4G08360, CYP705A15, AT2G20590, AT3G61750,
UGT78D3, AT1G56320, AT5G14160, AT5G06865, AT4G30910, AT3G43670, AHL22, AT1G28830, ERF71, XBAT33, AT3G09570, AT3G62140, AT2G32190, AT2G13950, TBL38, AT1G72120, GC1, F3H, AT3G42390, MYB11, ABCG6, AT5G41860, DREB19, CPK33, VAMP721,
CYP86A2, GSA1, AT3G20760, AT5G24620, ABCB26, SRF3, AT4G09920, CPZ, NF-YC4, AT2G42130, AT2G24960, AT4G21770, UMAMIT8, SDG25, AT1G51560, TRM14, AT5G15640, BAM5, AT4G00232, KNAT3, PRR1, SLP3, CYP96A2, HCF152, AT2G40070,
AT5G55290, AT4G13918, TIM9, AT1G47280, AT3G60075, AUG5, AT5G16360, MYB85, AT1G53790, AT5G02550, AT2G21480, AT3G09320, AT3G57620, AT3G57890, PRP39-2, AT4G01170, AT3G12510, AT3G11150, WRKY56, AT2G47640, ARAC5, AT5G55980, OMR1, AT2G21300, XBCP3,
ACR10, AT4G03723, AT1G56720, AT4G13955, TT2, MAM1, EMB2271, AT3G21805, ACD32.1, CNBT1, AT3G50400, AT1G73066, AT1G02550, AT1G55050, AT5G23950, AT2G34910, 4CL2, AT2G33855, AT5G62865, MIR413, AT5G37550, OBE2, AT3G19120, AT5G55010, AT1G27580,
AT1G14430, AT5G59460, SDH7, ERF104, ZFP8, MEE20, AT5G42120, AT1G04800, ERF53, AT1G23590, AT3G58430, AT1G56460, AT1G27135, AT3G49900, AT1G68650, AT1G14640, AT1G15385, AT5G25050, AT5G35890, AT5G02815, ATB' GAMMA, AT4G01335, MYB69, AT1G29290, CYP83A1,
ABCB20, APC1, AT5G03030, AT3G28600, AT3G46270, BCAT4, AT5G66310, AT5G07590, AT3G59370, SUC1, AT4G24130, HRS1, AT3G04590, AT3G23460, AT5G16160, AT5G53080, AT1G11340, AT5G28630, AT5G10160, MLO4, AT5G56369, KCS6, AT5G50360, PFD5, ASP4,
AT3G45070, ENODL12, AT1G10095, LBD20, TPX1, AT2G05500, AT1G19970, AT1G49560, AT1G66110, AT4G10820, APG5, AT4G22753, AT3G57500, AT4G08270, AT5G57040, AT4G37080, AT3G50180, FRA1, ATA1, MTO3, VPS34, AT3G32905, REV3, AT2G30730, AT4G18860,
AT4G25320, AT1G76065, AT2G28625, AT1G64370, AT5G26220, AT1G74820, AT3G13226, AT1G73980, RLP33, AT3G52110, AT2G36290, SEN1, AT5G17650, AT4G22290, NHL3, AT5G02220, TSB2, AT5G19740, AT4G19110, AT1G52660, AGL41, AT1G47670, AT3G49890, AT3G19790, AT5G03500,
AT3G56360, AT5G63200, AT5G27930, AT5G58575, AT3G61270, ERD9, HAI2, AT2G43480, ATG8G, DTA4, AT3G59845, AT3G47840, APE2, AT3G61800, AT1G31710, RAD52-2, AT1G21670, AT3G23750, AT3G07720, AT3G50720, ATL15, AT1G34580, AT1G19110, NCRK, CLASP,
AT1G27900, RABE1c, AT4G33820, AT5G41660, ARLA1B, AT3G57785, RDR6, AT3G25120, PAO4, CXE12, AT5G13470, AT1G61795, AT3G26860, AT4G19112, ANX1, AT1G34010, EMB1144, LEJ1, CYP96A9, MIR172d, AT2G23370, AT1G23250, AT5G46100, AT3G48020, AT5G47660,
AT5G47210, AT3G18560, AT5G22670, IDH1, AT5G19950, LBD18, HIPL2, AT1G22610, FER, AT4G14746, NYE1, CEN2, MYB23, AT2G30180, AT1G01880, CLPP4, AT5G57290, AT5G48050, NAS4, AT1G15470, AT3G02880, AT3G28460, AT2G31610, AT3G25795, AT1G75640,
AT2G22530, AT2G14255, SYTA, AT1G63535, AT3G55640, AT3G36659, AT5G03180, AT1G31550, AT3G29095, LACS2, AT1G33811, BIO1, AT2G44630, ANK, AT4G28230, LPD1, AT1G54385, AT2G31141, AT1G06790, AT5G66120, AT5G14980, MEB1, DEG9, AT3G05270, AT5G55750,
AT1G63950, TPR2, MUB6, GSNAP, TRX-M4, AT3G13840, NEK5, ASD1, AT5G16100, CHIL, AT1G67635, AT1G78990, AT1G10000, AT4G17410, EMB3006, SWEET10, AT3G22080, AAT1, ftsh7, SBP2, EXPA10, GAMT1, AT5G52150, AT5G18730, AT5G05985,
AT5G23370, RTFL14, AT2G33255, AT5G53710, CIPK8, AT5G13890, GH9B5, RSZ22a, CYCP3;2, AT1G61050, AT1G48820, AT1G08710, AT4G19045, AT5G04320, AT3G50210, AT1G04990, UXS1, AT1G09400, AT4G15545, AT3G46630, AT2G29310, UGT89B1, AT4G26005, AT5G52552, FLA11,
AT1G72070, FAS4, NAC088, BTF3, AT3G19900, AT4G22560, AT5G52160, AT4G02170, AT3G62097, AT5G39560, AT4G39756, HMGB5, IMPL2, AT3G22057, AT5G16730, AT3G62336, AT4G14342, AT5G15254, AT5G34828, AT1G63070, AT4G03140, GAUT4, AT5G65660, AT1G24360, TBL3,
NAC049, AT1G24530, AT1G23440, U6-1, AT5G57860, AT5G12110, AT3G57250, AT1G52510, AT1G53210, AT3G46650, AT3G44100, SSR16, SUS5, AT2G40925, HPR3, TPR3, AT5G48350, AT1G01350, CYCD7;1, PAL1, AT5G53150, ASIL1, ACR6, AT1G17490, AT5G21910,
SAR1, FRS6, LpxK, AT3G08490, AT1G76330, AT1G05550, AT1G21590, GAE2, AT1G29760, AT5G24990, AT5G19940, TLP11, AT1G70050, NIT4, AT3G10845, AT1G66480, NUDT2, AT2G33950, LBD15, AT5G08690, NUDT5, AT5G09840, GRX480, AT2G24020, AT1G05925,
AT5G35300, PAP22, AT1G01570, AT1G24330, AAP8, AT2G23400, AT3G10350, CRL2, LCR80, AT1G51770, AT1G15830, AT1G26590, AT5G37040, WAG1, MEE3, AT3G17998, AT3G60180, ABF2, AT4G17100, DAC, AT2G30930, AT4G16095, LUP1, AT1G03545, MIR393b,
AK-HSDH II, ARR7, AT5G59860, AT4G05620, AT1G67328, AT5G55056, AT1G06645, AT5G48110, MIR856, AT5G43020, AT2G42485, NIT3, FTSH1, AT5G42232, AT4G17200, PIL6, MYB7, AT3G61840, AT4G30970, AT1G24560, UMAMIT21, MGT9, AT3G60760, CSY5, AT5G58640,
AT1G56140, AT4G13790, LSH1, PUMP1, RUL1, RABB1C, AT1G11850, AT1G77040, AT5G66070, AT1G28100, AT1G64628, UGT71C3, AT4G38980, WRKY60, AT5G44730, AT2G41930, RGTA1, RAD23A, AT1G73890, AT5G11500, AT4G01670, AT4G17718, AT1G49650, AT2G30850, AT1G73530,
AT3G48180, AT5G42060, AT1G26620, PROPEP6, AT5G19060, AT3G61550, AT4G02340, AT4G30450, AT2G37435, AT2G44198, SSL3, TIL1, RHM1, GulLO3, BPA1, scpl25, sks8, PUM21, TBL30, AT5G12240, AT4G27380, PTR6, AT5G63100, BASS2, AT5G22700,
RLP51, AT3G23300, AT2G22590, AT1G29025, AT1G26220, SLG1
